Disease: GABA aminotransferase deficiency
Species: Rattus norvegicus
Database: Rat Genome Database disease ontology annotations
Description: A gamma-amino butyric acid metabolism disorder that is characterized by a defect in the gene coding for gamma-aminobutyrate transaminase, which is responsible for catabolism of gamma-aminobutyric acid (GABA), an important, mostly inhibitory neurotransmitter in the central nervous system, into succinic semialdehyde.
Identifier: DOID:0060174
Synonyms: 4 alpha aminobutyrate transaminase deficiency; GABA-transaminase deficiency; Gamma aminobutyrate transaminase deficiency; gamma aminobutyric acid transaminase deficiency; gamma-amino butyric acid transaminase deficiency
Parent terms: is a gamma-amino butyric acid metabolism disorder; is a amino acid metabolic disorder
Evidence codes: ISO sequence orthology

Genes annotated directly (1):
- Abat (4-aminobutyrate aminotransferase): ISO from OMIM; ISO from CTD PMID:10407778; ISO from ClinVar PMID:16199547
